# NONMMUG026100

Organism: Mus musculus
Source: miEAA, NPInter mature

microRNAs (28):
- mmu-miR-1962
- mmu-miR-296-5p
- mmu-miR-485-5p
- mmu-miR-293-5p
- mmu-miR-423-3p
- mmu-miR-7220-3p
- mmu-miR-378a-3p
- mmu-miR-6410
- mmu-miR-142a-3p
- mmu-miR-290a-5p
- mmu-miR-292a-5p
- mmu-miR-134-5p
- mmu-miR-6369
- mmu-miR-682
- mmu-miR-6370
- mmu-miR-24-3p
- mmu-miR-140-5p
- mmu-miR-199a-5p
- mmu-miR-182-5p
- mmu-miR-431-5p
- mmu-miR-6361
- mmu-miR-409-3p
- mmu-miR-199b-5p
- mmu-miR-5124b
- mmu-miR-6413
- mmu-miR-187-3p
- mmu-miR-6921-5p
- mmu-miR-18b-5p
